Transcription factor: ZNF506 (zinc finger protein 506)
Species: Homo sapiens
Database: ChEA3 tissue library, pancreas
Content: genes co-expressed with the factor in samples of this tissue

Co-expressed genes (300):
IGHVII-30-43, CA5A, CCDC30, ZNF793, FAM221A, C4orf36, ZNF383, RPS6KA5, ZBTB8B, CCDC122, AC004813.1, CRYBB2P1, ZNF556, KIF6, ZNF891, SAG, LRRC57, CFAP74, HLA-DQA1, AL136097.1, ASB3, OPHN1, TSPAN10, CHST12, TRIM73,
AP4S1, RP11-307A17.2, CSPG4P12, ZNF665, RPAP2, GTF2IRD2, NOPCHAP1, CATSPERG, TMEM45A, DRAXIN, HERC2P8, CDKL5, PPP5D1P, CYP4F8, FRK, FAM227A, HINFP, GNRHR2, CYSLTR1, ASTN2, SPN, TMEM212, C5AR2, BORCS8, HELB,
ADGRD2, AC017081.1, AC017081.3, WDPCP, KPNA5, ZNF445, GYG2P1, ZNF26, ODF2L, ZNF611, MYO15A, USP8, CFAP69, PCDHGA6, C2orf92, NANOG, GOSR1, TRMT9B, HTN1, RP11-124L9.2, NIBAN3, GABPB2, KIAA1328, ZNF37BP, ZNF70,
ACOT11, SLC35E3, PIGL, MORC4, HERC2P5, FTO, CLN5, TMEM192, SULT1B1, HEMK1, ZNF791, PEAK1, EFHC1, GK5, TMEM266, ALOX12P2, CNKSR3, MIPOL1, PDE6A, PLEKHD1, FAM241A, PINLYP, MTRFR, SFT2D2, GOLGA2P5,
ADAM32, TCF23, RASEF, ZNF814, CCL16, AF111168.1, HAMP, STARD9, C2orf81, PEX26, RNFT2, KLHL33, HYKK, MYLK3, CACNB4, ZNF765, GRM6, CFLAR, KIR3DX1, PXMP4, C2CD3, AC073333.1, ZBTB8A, TMEM182, PARP15,
USHBP1, C12orf76, RAD51D, ZNF8, ZNF713, RP11-111M22.2, ZNF19, ZNF426, NPFFR1, SLC27A5, EPB41L4A, ORC4, SCAND2P, ZNF562, FAM228B, ARL17A, IL12RB1, RDH16, CRX, FSIP2, BLOC1S6, STRC, FCAR, CFAP97D1, SFXN2,
PCDHA4, KCNG4, KCTD19, PSPN, OLA1P3, ZNF347, ZNF471, ZNF101, SLC1A6, ZC3H12D, MORN3, SYNPO2L, DRC8, ZNF37A, EFCAB6, INPP5B, SPEF2, DDHD1, SLC24A4, SIGLEC10, ASPA, CICP27, CTCFL, ALPK1, ZNF382,
INO80C, ZNF527, GLIPR1L2, AGO3, ZNF385C, ACBD7, RP5-1000K24.2, ABCC9, MRNIP, INTU, TOGARAM2, RP11-153M7.3, ARHGAP22, MTO1, OPA3, SLC2A5, NADSYN1, COLEC12, NEDD4, TBC1D8B, OR7D2, MRPS17P1, KCNB1, ACSF3, MCF2L2,
HTRA4, LINC02898, GSTM2, C15orf40, GARRE1, POTEC, GSG1, TIGD1, SEPTIN7P2, ATXN3, KLRD1, ACSM2A, KYNU, N4BP2L2, AC073065.3, TSSC2, CCDC27, CTD-3088G3.8, CCDC180, ZNF519, ZC3H11D, XKR4, GTF2IP7, CATSPER2, MGAT4C,
CYP1A2, CHRNA7, YIPF4, CFAP54, SMG1P7, PUS7L, TAF8, MPV17L, WFDC1, DNAAF1, GSTO2, GPR155, METTL21A, KCNV1, CYB5R5, ANKLE1, DCDC1, SCIN, PABIR3, PRSS40A, FAM47E, SLC2A11, RYR3, ABCA9, WTIP,
SMAD2, ZNF788P, RILPL1, TCEANC2, LDHAL6CP, XKR9, C4BPB, DMAC2L, LILRB4, L2HGDH, ARSG, TPH2, CFAP92, POLR1HASP, EFCAB12, KCNE1, ZNF470, CLK3, FER1L5, LPO, LRRC74B, FBXO15, ZKSCAN3, PRDM7, HLA-V,
TSEN2, RNASE10, IYD, DNAH17, SLC25A45, LILRB5, SRGAP3, ZNF766, ZNF585A, ZNF431, RP11-10O17.1, SLC13A4, EPPIN, KRT42P, CASP10, FGF13, GFOD2, CA5B, HNRNPA1P54, KIAA2012, CLN8, STK33, SLC22A20P, CCDC125, SFXN5
